DPY19L3 (Homo sapiens): relations recorded in curated interaction databases

DPY19L3 interacts with C6 (IntAct/BioGRID) [PMID 28514442, 33961781]; C8B (BioGRID) [PMID 33961781]; CACNG4 (IntAct/BioGRID) [PMID 26186194, 28514442, 33961781]; CFP (IntAct/BioGRID) [PMID 28514442, 33961781]; DDRGK1 (IntAct/BioGRID) [PMID 26186194, 28514442, 33961781]; DRD4 (BioGRID) [PMID 33961781]; ISM2 (BioGRID) [PMID 33961781]; KLK6 (IntAct) [PMID 32814053]; PAPLN (IntAct/BioGRID) [PMID 28514442, 33961781]; PBXIP1 (BioGRID) [PMID 33961781]; PDIA4 (BioGRID) [PMID 34079125]; PLEKHA4 (BioGRID) [PMID 31091453]; PPY (BioGRID) [PMID 33961781]; RSPO3 (IntAct/BioGRID) [PMID 28514442, 33961781]; SPON1 (BioGRID) [PMID 33961781]; TCTN3 (IntAct/BioGRID) [PMID 26638075]; TGOLN2 (BioGRID) [PMID 35696571]; THBS2 (IntAct/BioGRID) [PMID 28514442, 33961781]; TRIM67 (BioGRID) [PMID 36215168]; TSPAN33 (BioGRID) [PMID 33961781]; TTYH1 (BioGRID) [PMID 33961781].